Curated Gene Ontology annotations of one organism
Evidence codes: EXP inferred from experiment; ISS sequence or structural similarity

extracellular region (cellular component, GO:0005576)
- B3EWI3 (Laccase): located in, ISS

hydroquinone:oxygen oxidoreductase activity (molecular function, GO:0052716)
- B3EWI3: enables, EXP PMID:23093860

Organism: Agaricus placomyces
